PIP2(18:1(11Z)/20:1(11Z))
Homo sapiens, Harmonizome dataset HMDB Metabolites of Enzymes

Link: http://www.hmdb.ca/metabolites/HMDB10080
Set type: metabolite
Association: protein-metabolite associations by manual literature curation
Measurement: association by literature curation

Genes (80):
- ACAP1 (ArfGAP with coiled-coil, ankyrin repeat and PH domains 1)
- ASAP1 (ArfGAP with SH3 domain, ankyrin repeat and PH domain 1)
- ATP10A (ATPase phospholipid transporting 10A (putative))
- ATP10B (ATPase phospholipid transporting 10B (putative))
- ATP10D (ATPase phospholipid transporting 10D (putative))
- ATP11A (ATPase phospholipid transporting 11A)
- ATP11B (ATPase phospholipid transporting 11B (putative))
- ATP11C (ATPase phospholipid transporting 11C (ATP11C blood group))
- ATP8A1 (ATPase phospholipid transporting 8A1)
- ATP8A2 (ATPase phospholipid transporting 8A2)
- ATP8B1 (ATPase phospholipid transporting 8B1)
- ATP8B2 (ATPase phospholipid transporting 8B2)
- ATP8B3 (ATPase phospholipid transporting 8B3)
- ATP8B4 (ATPase phospholipid transporting 8B4 (putative))
- ATP9A (ATPase phospholipid transporting 9A)
- CAVIN2 (caveolae associated protein 2)
- INPP5D (inositol polyphosphate-5-phosphatase D)
- INPPL1 (inositol polyphosphate phosphatase like 1)
- PIGA (phosphatidylinositol glycan anchor biosynthesis class A)
- PIGB (phosphatidylinositol glycan anchor biosynthesis class B)
- PIGC (phosphatidylinositol glycan anchor biosynthesis class C)
- PIGF (phosphatidylinositol glycan anchor biosynthesis class F)
- PIGG (phosphatidylinositol glycan anchor biosynthesis class G (EMM blood group))
- PIGH (phosphatidylinositol glycan anchor biosynthesis class H)
- PIGL (phosphatidylinositol glycan anchor biosynthesis class L)
- PIGM (phosphatidylinositol glycan anchor biosynthesis class M)
- PIGN (phosphatidylinositol glycan anchor biosynthesis class N)
- PIGO (phosphatidylinositol glycan anchor biosynthesis class O)
- PIGQ (phosphatidylinositol glycan anchor biosynthesis class Q)
- PIGS (phosphatidylinositol glycan anchor biosynthesis class S)
- PIGT (phosphatidylinositol glycan anchor biosynthesis class T)
- PIGU (phosphatidylinositol glycan anchor biosynthesis class U)
- PIGV (phosphatidylinositol glycan anchor biosynthesis class V)
- PIGW (phosphatidylinositol glycan anchor biosynthesis class W)
- PIGX (phosphatidylinositol glycan anchor biosynthesis class X)
- PIGY (phosphatidylinositol glycan anchor biosynthesis class Y)
- PIGZ (phosphatidylinositol glycan anchor biosynthesis class Z (Gwada blood group))
- PIK3C3 (phosphatidylinositol 3-kinase catalytic subunit type 3)
- PIK3CA (phosphatidylinositol-4,5-bisphosphate 3-kinase catalytic subunit alpha)
- PIK3CB (phosphatidylinositol-4,5-bisphosphate 3-kinase catalytic subunit beta)
- PIK3CD (phosphatidylinositol-4,5-bisphosphate 3-kinase catalytic subunit delta)
- PIK3CG (phosphatidylinositol-4,5-bisphosphate 3-kinase catalytic subunit gamma)
- PIP4P1 (phosphatidylinositol-4,5-bisphosphate 4-phosphatase 1)
- PIP4P2 (phosphatidylinositol-4,5-bisphosphate 4-phosphatase 2)
- PISD (phosphatidylserine decarboxylase)
- PITPNA (phosphatidylinositol transfer protein alpha)
- PITPNB (phosphatidylinositol transfer protein beta)
- PITPNC1 (phosphatidylinositol transfer protein cytoplasmic 1)
- PITPNM1 (phosphatidylinositol transfer protein membrane associated 1)
- PITPNM2 (phosphatidylinositol transfer protein membrane associated 2)
- PITPNM3 (PITPNM family member 3)
- PLA1A (phospholipase A1 member A)
- PLCB1 (phospholipase C beta 1)
- PLCB2 (phospholipase C beta 2)
- PLCB3 (phospholipase C beta 3)
- PLCB4 (phospholipase C beta 4)
- PLCD1 (phospholipase C delta 1)
- PLCD3 (phospholipase C delta 3)
- PLCD4 (phospholipase C delta 4)
- PLCE1 (phospholipase C epsilon 1)
- PLCG1 (phospholipase C gamma 1)
- PLCG2 (phospholipase C gamma 2)
- PLCH1 (phospholipase C eta 1)
- PLCH2 (phospholipase C eta 2)
- PLCXD1 (phosphatidylinositol specific phospholipase C X domain containing 1)
- PLCXD2 (phosphatidylinositol specific phospholipase C X domain containing 2)
- PLCXD3 (phosphatidylinositol specific phospholipase C X domain containing 3)
- PLCZ1 (phospholipase C zeta 1)
- PLEKHA8 (pleckstrin homology domain containing A8)
- PLSCR1 (phospholipid scramblase 1)
- PLSCR2 (phospholipid scramblase 2)
- PLSCR3 (phospholipid scramblase 3)
- PLSCR4 (phospholipid scramblase 4)
- PLSCR5 (phospholipid scramblase family member 5)
- PLTP (phospholipid transfer protein)
- PREX1 (phosphatidylinositol-3,4,5-trisphosphate dependent Rac exchange factor 1)
- PTDSS1 (phosphatidylserine synthase 1)
- PTDSS2 (phosphatidylserine synthase 2)
- PTEN (phosphatase and tensin homolog)
- TPTE2 (transmembrane phosphoinositide 3-phosphatase and tensin homolog 2)
